Organism: Macaca mulatta
Source: Gene Ontology annotations
Aspect: cellular component
Evidence codes: IEA electronic annotation

Genes annotated directly (1):
- ITGB2: part of, IEA

GO term: integrin alphaD-beta2 complex
An integrin complex that comprises one alphaD subunit and one beta2 subunit.
Identifier: GO:0034690
Synonyms: alphaD-beta2 integrin complex
Parent terms: is a integrin complex
